# IGURATIMOD

Organism: Homo sapiens
Source: DGIdb

Targets (7):
- ABCB1 (ATP binding cassette subfamily B member 1): PharmGKB
- ABCG2 (ATP binding cassette subfamily G member 2 (JR blood group)): PharmGKB
- CYP2C19 (cytochrome P450 family 2 subfamily C member 19): PharmGKB
- MIF (macrophage migration inhibitory factor): inhibitor; ChEMBL
- NAT2 (N-acetyltransferase 2): PharmGKB
- PTGS2 (prostaglandin-endoperoxide synthase 2): inhibitor; ChEMBL
- TRAF3IP2 (TRAF3 interacting protein 2): inhibitor; ChEMBL
